GAGGCUG
Gallus gallus, miEAA, miRBase Seed family mature

microRNAs (3):
- gga-miR-1698
- gga-miR-1703-5p
- gga-miR-6618-5p
